acute myeloid leukemia cell
Homo sapiens, TISSUES (Jensen lab), knowledge channel; confidence from 1 to 5

Adult acute myeloid leukemia (AML) is a disease in which cancer (malignant) cells are found in the blood and bone marrow. More common in adults, the proliferating cells are of the myeloid hematopoietic series and the cells appearing in the blood are primitive granulocytes or monocytes.

Identifier: BTO:0001545
Parent terms: is a myeloid leukemia cell
Child terms with annotated genes: acute promyelocytic leukemia cell (35)
Aspect: BrendaTissueOBO

Genes annotated directly: confidence 4, UniProtKB-RC (35):
- MYC (MYC proto-oncogene, bHLH transcription factor)
- HTATSF1 (HIV-1 Tat specific factor 1)
- LY6E (lymphocyte antigen 6 family member E)
- CD14 (CD14 molecule)
- CACYBP (calcyclin binding protein)
- CHMP5 (charged multivesicular body protein 5)
- EGLN1 (egl-9 family hypoxia inducible factor 1)
- MPC1 (mitochondrial pyruvate carrier 1)
- MLX (MAX dimerization protein MLX)
- LGALS1 (galectin 1)
- PTPMT1 (protein tyrosine phosphatase mitochondrial 1)
- TRPM2 (transient receptor potential cation channel subfamily M member 2)
- CKS1B (CDC28 protein kinase regulatory subunit 1B)
- SCARB1 (scavenger receptor class B member 1)
- DESI2 (desumoylating isopeptidase 2)
- IER2 (immediate early response 2)
- PRG2 (proteoglycan 2, pro eosinophil major basic protein)
- SSU72 (SSU72 homolog, RNA polymerase II CTD phosphatase)
- LYAR (Ly1 antibody reactive)
- CCDC85B (coiled-coil domain containing 85B)
- PPAN (peter pan homolog)
- MLST8 (MTOR associated protein MLST8)
- TMCO1 (transmembrane and coiled-coil domains 1)
- ACOT13 (acyl-CoA thioesterase 13)
- P2RY11 (purinergic receptor P2Y11)
- DYRK1A (dual specificity tyrosine phosphorylation regulated kinase 1A)
- ZNF706 (zinc finger protein 706)
- VASP (vasodilator stimulated phosphoprotein)
- CD33 (CD33 molecule)
- BCAP31 (B cell receptor associated protein 31)
- MRPL16 (mitochondrial ribosomal protein L16)
- HMGN3 (high mobility group nucleosomal binding domain 3)
- PHACTR3 (phosphatase and actin regulator 3)
- POMP (proteasome maturation protein)
- OS9 (OS9 endoplasmic reticulum lectin)
